Relations of Homo sapiens SCN3A in MSigDB transcription factor motif sets, through Pathway Commons

SCN3A has its expression controlled by ETS1; ETS2; FOXO4; GATA4; LEF1; PITX2; POU1F1; POU2F1; PRRX2; YY1.